Variola virus hypothetical protein (gene: J10R)
Homo sapiens, Enrichr library Virus-Host PPI P-HIPSTer 2020

Set type: human proteins that interact, or are predicted to interact, with a virus or viral protein
Resource: http://phipster.org/

Genes (12):
- UBC (ubiquitin C)
- UBD (ubiquitin like modifier D)
- STAT3 (signal transducer and activator of transcription 3)
- GRB2 (growth factor receptor bound protein 2)
- TARS1 (threonyl-tRNA synthetase 1)
- SRC (SRC proto-oncogene, non-receptor tyrosine kinase)
- ESR1 (estrogen receptor 1)
- ELAVL1 (ELAV like RNA binding protein 1)
- APP (amyloid beta precursor protein)
- HBM (hemoglobin subunit mu)
- TUBB (tubulin beta class I)
- EGFR (epidermal growth factor receptor)
